# negative regulation of G0 to G1 transition (GO:0070317)

Organism: Homo sapiens
Source: miEAA, GO Annotations mature

microRNAs (2):
hsa-miR-424-5p, hsa-miR-503-5p
